Organism: Nakaseomyces glabratus CBS 138
Source: Gene Ontology annotations
Aspect: biological process
Evidence codes: IEA electronic annotation

Genes annotated directly (1):
- CAGL0K11836g: acts upstream of or within, IEA

GO term: transcription-coupled nucleotide-excision repair
The nucleotide-excision repair process that carries out preferential repair of DNA lesions on the actively transcribed strand of the DNA duplex. In addition, the transcription-coupled nucleotide-excision repair pathway is required for the recognition and repair of a small subset of lesions that are not recognized by the global genome nucleotide excision repair pathway.
Identifier: GO:0006283
Synonyms: TC-NER; transcription-coupled NER; transcription-coupled repair
Parent terms: is a nucleotide-excision repair
